# regulation of mitotic nuclear division

Organism: Nakaseomyces glabratus CBS 138
Source: Gene Ontology annotations
Aspect: biological process
Evidence codes: IEA electronic annotation

Any process that modulates the frequency, rate or extent of mitosis.

Genes annotated directly (1):
- SKY1 (serine/threonine protein kinase SKY1): acts upstream of or within, IEA

Further genes annotated to more specific terms (11):
CAGL0D03564g, CAGL0E04752g, CAGL0E05720g, CAGL0F01397g, CAGL0G03399g, CAGL0H07535g, CAGL0I07029g, CAGL0J01089g, CAGL0J11638g, CAGL0K06699g, GLC7

Identifier: GO:0007088
Synonyms: regulation of mitosis
Parent terms: is a regulation of mitotic cell cycle; is a regulation of cell cycle process; is a regulation of nuclear division
Regulates: regulates mitotic nuclear division
Child terms with annotated genes: negative regulation of mitotic nuclear division (3); positive regulation of mitotic nuclear division (8); regulation of mitotic cell cycle spindle assembly checkpoint (4)
